immunoglobulin receptor binding (GO:0034987)
Danio rerio, FishEnrichr library GO Molecular Function 2018

Set type: genes annotated to a Gene Ontology molecular function

Genes (11):
- ighv2-1 (immunoglobulin heavy variable 2-1)
- ighv4-7
- ighv4-5 (immunoglobulin heavy variable 4-5)
- ighz
- ighv4-2 (immunoglobulin heavy variable 4-2)
- si:ch211-180a12
- si:ch211-1a19
- ighd (immunoglobulin heavy constant delta)
- ighv4-1 (immunoglobulin heavy variable 4-1)
- ighv6-2 (immunoglobulin heavy variable 6-2)
- igic1s1 (immunoglobulin light iota constant 1, s1)
